Organism: Homo sapiens
Source: DIANA-TarBase v9

Targets supported by HITS-CLIP (860):
ABCA5, ABCE1, ABCF2, ABCF2-H2BK1, ABCG2, ABR, ACADVL, ACAT1, ACBD7, ACSL4, ACTR1B, ACVR2B, ADAMTS10, ADARB2, ADCY3, ADCY7, ADGRL2, ADGRV1, ADM, AFF3, AGFG1, AHSA1, AK5, AKAP12, AKAP13,
AKIRIN1, ALS2, ALYREF, AMACR, AMD1, AMFR, ANK2, ANKS6, ANLN, ANO8, ANP32D, ANPEP, AP1B1, AP1M1, AP3B1, AP4B1, APAF1, APBA2, APC, APIP, ARFGAP3, ARFIP2, ARHGAP26, ARHGAP44, ARHGAP5,
ARHGEF12, ARHGEF9, ARID1A, ARID2, ARIH1, ARSB, ASNS, ASTN1, ATF2, ATG2A, ATP13A1, ATP1A1, ATP2A2, ATP2B4, ATP5F1A, ATP5MK, ATP8A2, AVL9, B3GLCT, B3GNT2, BAG2, BAZ2B, BCAP31, BCL2L11, BCO2,
BEND6, BICD1, BIN1, BLTP2, BRI3BP, BSN, BTBD7, BTF3, BZW2, C1QTNF3-AMACR, C8orf34, CACHD1, CACNA2D1, CACNA2D2, CADM2, CALM1, CAMK2B, CARHSP1, CASC3, CASK, CBL, CBLB, CBR1, CBX5, CC2D1B,
CCAR1, CCDC186, CCDC6, CCT2, CD99L2, CDC27, CDC42SE1, CDC5L, CDH1, CDH11, CDK13, CDKL5, CEBPZ, CELF2, CELSR2, CEP170B, CEP350, CEP70, CFAP74, CHD1, CHD6, CHL1, CHORDC1, CINP, CISD3,
CITED2, CKAP5, CLASP1, CLASP2, CLHC1, CLIP1, CLIP2, CNTN1, COL1A1, COPB1, COPG2, CORO2B, CPNE3, CRACD, CRAMP1, CRBN, CREB1, CRTAP, CRY1, CRYM, CSNK1A1, CTDSPL2, CTIF, CTNNA2, CTNNA3,
CTSS, CUEDC2, CUL4B, CUL5, CXCL2, CYFIP1, CYRIA, DAB2IP, DBNDD2, DBR1, DCAF11, DCLK2, DCN, DCTD, DCTN1, DCTN2, DCTN5, DDB2, DDI2, DDX17, DDX5, DDX50, DDX60L, DENND1B, DENND2C,
DENND4A, DESI2, DGCR2, DGKB, DIAPH1, DIP2C, DIRAS2, DLST, DLX1, DNAAF9, DNAJB1, DNAJC18, DOC2B, DOCK3, DOCK5, DPP9, DPYSL2, DPYSL5, DSP, DST, DTNA, DTNB, DUSP10, DUSP4, DYNC1H1,
DYNC1I2, EARS2, EDIL3, EEF1A2, EFCAB14, EGFL8, EHBP1, EHD1, EHD2, EHHADH, EID1, EIF2AK4, EIF2S3B, EIF3M, EIF4G3, ELAVL1, ELP2, EML3, ENC1, ENO1, ENPP2, ENSG00000125695, ENSG00000256500, ENSG00000258064, ENSG00000259371,
ENSG00000260272, ENSG00000260914, ENSG00000261732, ENSG00000262660, ENSG00000267261, ENSG00000267561, ENSG00000273217, ENSG00000276418, ENSG00000282034, ENSG00000282218, ENSG00000284989, ENSG00000285283, ENSG00000285991, ENSG00000286239, ENSG00000288721, ENSG00000289791, EPB41L2, EPHA10, EPHA7, EPHB6, ERAL1, ERCC1, ERCC4, ESCO1, ETF1,
EXOC4, EXT2, FAABTP, FAM120A, FAM171A2, FAR1, FASN, FASTKD3, FASTKD4, FBXO38, FBXO44, FBXO45, FEM1B, FGL2, FHL1, FKBP2, FKBP4, FLI1, FMC1-LUC7L2, FMN2, FMNL2, FOLH1, FOXG1, FOXN3, FRMD5,
FSTL5, FUT8, GABRA2, GABRB2, GALNT13, GBA2, GDI2, GDPD1, GFM1, GFRA2, GGA1, GGNBP2, GJD2, GLG1, GLRB, GLRX3, GMPR2, GMPS, GOLGA2, GOLGA4, GPATCH8, GPM6B, GPR180, GPR27, GPS1,
GRIK1, GRK2, GSS, GTF2E2, GTF2H5, GTF3C6, GUK1, H2AC12, H2AC8, H3C10, HAT1, HDAC11, HDLBP, HEATR1, HECTD1, HECTD4, HELZ, HERC1, HERC2, HERC3, HERC4, HIF1A, HIRIP3, HIVEP2, HLF,
HMG20A, HNRNPA2B1, HNRNPC, HS2ST1, HS6ST3, HSP90B1, HSPA4, HSPBP1, HTR2A, ICA1, ID2, ID3, IFT80, IGF2R, IL17RD, IL6ST, IMPDH1, INPP5F, IPO11, IPO5, IPO9, JAGN1, JAKMIP2, KALRN, KANSL3,
KAT2A, KAT6A, KBTBD2, KCNN2, KCTD21, KCTD5, KDM4A, KDM6A, KDSR, KIAA0930, KIAA1217, KIDINS220, KIF1A, KIF1B, KIF2A, KIF3A, KIF3B, KIF3C, KIF5A, KIFAP3, KIT, KLC1, KLHDC2, KLHL2, KLHL23,
KLHL24, KMT2D, KMT5A, KNOP1, KPNA3, KTN1, LAMA4, LAMTOR1, LAMTOR3, LAP3, LARGE1, LARP1, LBR, LCMT1, LCORL, LEF1, LEMD3, LGALS8, LIMCH1, LIN7A, LIN7B, LLGL1, LNPEP, LOC114841035, LONRF1,
LPIN1, LRP11, LRRC8A, LRRFIP2, LRRTM2, LUC7L2, LYRM9, LYSMD1, LYSMD2, LYST, M6PR, MADD, MAG, MAGED2, MAGEL2, MAGI3, MAP2, MAP2K1, MAP2K4, MAP3K12, MAP3K5, MAP4, MAP7D2, MAPK10, MAPK3,
MAPK8IP3, MARF1, MAST3, MAT2A, MCAT, MCTS2, ME1, MED12L, MED8, MEGF9, METAP2, MGA, MGAT4B, MGLL, MIDN, MINPP1, MLLT1, MLPH, MLXIP, MPPED1, MRM3, MROH1, MRPL12, MRPL28, MRPS12,
MRRF, MRTFB, MSH6, MTIF3, MTOR, MYH10, MYH11, MYH9, MYO18A, MYO5A, N4BP2, N4BP2L1, NAA15, NAA35, NAPEPLD, NARS1, NBR1, NCAM2, NCBP1, NCOA2, NCOA6, NDRG3, NDRG4, NEK9, NEMF,
NEMP1, NEXMIF, NFIB, NFIC, NGEF, NIBAN2, NLGN1, NLGN3, NONO, NPIPB8, NR2E1, NR2F1, NRCAM, NRDC, NRIP1, NSD2, NSMF, NUDC, ODAD4, OGDH, OGDHL, OGT, OLA1, OS9, OSBPL2,
OSBPL8, OSER1, OST4, OSTF1, OXR1, PABPC1, PACSIN1, PADI2, PAIP2, PAK2, PAK3, PCLO, PCSK1, PDE3A, PDIA3, PDIA4, PDPR, PDS5B, PEA15, PEDS1, PEG10, PELP1, PEX1, PEX13, PEX7,
PFDN6, PFKFB3, PHF19, PHF20L1, PHF24, PHLPP1, PI4KA, PIK3CB, PIK3R4, PIP5K1C, PJA2, PLCL1, PLEKHG5, PLEKHH1, PLEKHM2, PLP1, PLPPR1, PLS3, PLXNC1, PLXND1, PNN, PODXL, POGZ, POLA1, POLR2G,
PPP1R12B, PPP1R8, PPP1R9B, PPP2R1A, PPP2R3C, PPP2R5A, PPP4R3B, PPT1, PPT2-EGFL8, PRDM15, PRKAA1, PRKAA2, PRKCE, PRKDC, PRMT3, PRPF38A, PRPF6, PRPF8, PRR12, PRR36, PRRC2B, PRUNE2, PSD, PSD3, PSMA5,
PSMD3, PSME3IP1, PTBP1, PTBP2, PTCH1, PTCHD1, PTPN13, PTPRF, PUM1, PYGB, PYURF, QKI, RAB11FIP1, RAB21, RAB31, RAB3IP, RAB5C, RABEP1, RABGAP1, RABGAP1L, RAD1, RAD21, RAD23A, RAD23B, RAN,
RANBP9, RAPGEF6, RBAK, RBBP9, RBM18, RBM26, RBM27, RCN1, RCN2, RECK, REEP3, RERE, RETREG1, RETREG3, RFX3, RGS20, RHBDF1, RIF1, RIMKLA, RIMS4, RNF103, RNF14, RNF20, RNF213, RNF8,
RNH1, RNLS, RNPS1, ROCK1, RORB, RPAP1, RPIA, RPL11, RPL13, RPL23A, RPL26L1, RPS19, RRP12, RSC1A1, RSF1, RTF1, RTF2, RTL5, RUNX1T1, S100A6, SATB2, SCAP, SCARA3, SCG2, SCLY,
SCN1A, SCN8A, SEC14L1, SEC16A, SEC22B, SEC24C, SECISBP2L, SEH1L, SENP3, SENP3-EIF4A1, SENP6, SEPTIN11, SERP1, SERPINE1, SESTD1, SETBP1, SETD1A, SETD5, SF3B1, SF3B2, SGSM1, SH3GL2, SHANK1, SHISA9, SHOC2,
SHROOM2, SIPA1L2, SLC20A1, SLC24A2, SLC2A1, SLC38A10, SLC39A3, SLC49A4, SLC4A7, SLC8A1, SLC9B2, SMAD7, SMARCC1, SMC1A, SMC2, SMG1, SNAPIN, SND1, SNPH, SNRNP200, SNTA1, SNX10, SNX12, SOCS6, SOX11,
SPDL1, SPECC1, SPECC1L, SPECC1L-ADORA2A, SPEF2, SPRED1, SPSB3, SPTAN1, SPTB, SPTBN4, SPTLC2, SRCAP, SRGAP3, SRP68, SRP72, SRRM1, SRRM2, SS18, SS18L1, SSBP1, SSX2IP, ST8SIA4, STARD13, STARD9, STAT5B,
STIM1, STK24, STK32B, STMN2, STMN3, STMN4, STRADA, STT3B, SUCLG2, SUDS3, SYNE1, SYNPO2, SYP, SYS1-DBNDD2, SYT13, SYT14, SYT6, TACC2, TAF11, TALDO1, TANK, TAOK3, TBC1D23, TBC1D24, TBL1XR1,
TBR1, TCAIM, TCF4, TEX2, TFG, THAP1, THSD4, TIAM1, TIMM50, TLE4, TLN1, TMCC2, TMCO4, TMEM33, TMEM9B, TMOD2, TNFAIP3, TNKS2, TNRC18, TNRC6B, TOM1, TOMM70, TOP2B, TP53BP1, TP53INP2,
TPR, TPT1, TRAPPC4, TRAPPC9, TRIB2, TRIM28, TRIP6, TRIT1, TRMT11, TRPC4, TSC2, TSLIG3B, TSR1, TTC21B, TTC7B, TTLL7, TUBE1, TULP4, TVP23A, TXNDC15, UBE2F-SCLY, UBE2H, UBE2Q1, UBE2Z, UBL5,
UBR3, UBTF, UGCG, UNC13A, UNC13B, USP19, USP24, USP4, USP47, USP49, USP8, USP9Y, UTP6, VASH1, VAT1, VEZF1, VIRMA, VPS13B, VPS13D, VPS26A, VPS4A, VTI1B, WDR35, WFS1, WNK2,
XBP1, XIAP, XK, XPO4, XPO6, XRN1, YIF1A, YKT6, YME1L1, YWHAE, ZBTB10, ZBTB11, ZBTB34, ZBTB7A, ZC3H18, ZC3H7B, ZEB2, ZFAT, ZFC3H1, ZFY, ZHX1-C8orf76, ZHX2, ZNF207, ZNF35, ZNF384,
ZNF385A, ZNF436, ZNF445, ZNF516, ZNF574, ZNF70, ZNF711, ZSWIM8, ZXDB, ZYX

Targets supported by HITS-CLIP, PAR-CLIP (33):
AKAP9, ASH1L, CPOX, DDB1, EEF2, HIPK2, IQSEC1, KANSL1, KDM6B, KLF10, LDHA, MAPRE1, MBNL1, MLLT10, NFAT5, NRXN1, NSD3, PC, PCNP, PCNX1, PHF12, RAB14, RC3H2, REV3L, SNAPC3,
TAOK1, THUMPD1, TMOD3, TRIO, UBE2J1, UBE3A, UBE4B, ZBTB20

Targets supported by PAR-CLIP (185):
TRAM1, PPP2R1B, VAMP2, SMIM13, SLC2A3, TREH, EXOC8, INSR, SEC24D, SERBP1, ALKBH4, SMIM38, PAPOLA, CENPE, ZNF367, GSTA4, UBE3B, HUWE1, KMT2C, RORA, PTBP3, PARD6B, LIN52, MAPK1, NSMCE3,
MAGI2, NAP1L2, CBX1, PPP3R1, RASAL3, NPBWR1, LMNB1, ZNF219, NHLRC3, PTAR1, ZFP36L1, FBXO11, NR3C1, CPSF2, ARHGAP45, RC3H1, ZNF121, RUBCN, RPS23, LIMA1, NIPBL, DGKH, STARD4, ZNF346, NUCLEOLIN,
RAB30, ATP6V1A, IGSF9, RPS11, EIF2S2, ZNF776, MED16, CCND2, UPF1, ARHGAP12, COTL1, AGO2, DAZAP2, ZNF770, NIN, TARDBP, AHRR, ZNF595, BDP1, TTC4, DBF4B, BTG1, SCRN1, ANXA7, MYCBP2,
DMXL1, NFATC1, ISG20L2, SPOPL, DSCAM, MFN2, ZC3H12C, KCNN3, CEMIP2, CRK, PIWIL1, RBM47, GOLGB1, POLK, TMTC4, SOX18, RAB22A, TRIM2, LGI2, BCL11A, MTDH, MYO9B, LPGAT1, ZMYM2, RNF19A,
ZNF684, E2F7, ACTB, PRRC2C, ZNF24, SPTBN5, ETFA, FTH1, NFYA, MDH1, RNASEH2A, TDP1, STYX, PRXL2A, TET3, TJP2, EIF2S1, ANKRD44, GTPBP4, CCM2, DYNC1LI2, ATG5, RNF141, CRYBG2, PRRC2A,
HM13, C1GALT1, VLDLR, TNRC6A, RSBN1L, FBL, PARVB, CNOT6, DDX41, DIDO1, CALR, NLRP5, HNRNPF, FLII, PRDX3, TCF3, POU3F3, STON1-GTF2A1L, H1-5, HAND2, BIVM-ERCC5, STUB1, BICD2, PRKAB2, GPR174,
F13A1, COPS2, SLC35A5, ARL2, OPA1, CPLX1, VANGL1, RAB11FIP2, MESD, DGKD, USP6NL, PIM2, STXBP5, CTDP1, FRK, TNIK, POLE3, MKNK2, ADAR, MOB1A, TRIL, MED24, FBXW7, CCT4, CERT1,
HTATIP2, ABCF1, DNMT1, IER5, SLC25A13, NCAPG2, RBMS3, GNAI2, ZGRF1, CIB2

Targets supported by qCLASH (3):
HSP90AA1 MRPS31 MAP7

microRNA: hsa-miR-103a-2-5p
